Organism: Caenorhabditis elegans
Source: WormEnrichr library Phenotypes WormBase 2018
Set type: genes associated with a phenotype

Genes (13):
- chat-1 (CDC50 family protein chat-1)
- rpl-30 (Large ribosomal subunit protein eL30)
- let-363 (Target of rapamycin homolog)
- tat-1 (Phospholipid-transporting ATPase tat-1)
- arl-8 (ADP-ribosylation factor-like protein 8B)
- daf-15 (Raptor N-terminal CASPase-like domain-containing protein)
- cup-5 (Polycystin cation channel PKD1/PKD2 domain-containing protein)
- vab-10 (Calponin-homology (CH) domain-containing protein;GAR domain-containing protein;Microtubule-actin cross-linking factor 1;Nesprin-1;Spectrin beta chain)
- pab-1 (Polyadenylate-binding protein)
- vps-18 (Vacuolar protein sorting-associated protein 18 homolog)
- nhr-227 (Nuclear receptor domain-containing protein)
- glo-1 (Ras-related protein Rab)
- rpn-10 (26S proteasome non-ATPase regulatory subunit 4)

Set: lysosome organization biogenesis variant WBPhenotype:0001430
